Organism: Danio rerio
Source: FishEnrichr library GO Molecular Function 2018
Set type: genes annotated to a Gene Ontology molecular function

Genes (16):
- apoea (apolipoprotein Ea)
- abcg1 (ATP binding cassette subfamily G member 1)
- abcg5 (ATP binding cassette subfamily G member 5)
- apoa4b
- abcg4b (ATP binding cassette subfamily G member 4b)
- si:dkey-7f3
- zgc:162608 (zgc:162608)
- apoa1a (apolipoprotein A1a)
- abcg2a (ATP-binding cassette, sub-family G (WHITE), member 2a)
- abcg8 (ATP binding cassette subfamily G member 8)
- abcg4a (ATP binding cassette subfamily G member 4a)
- apoeb (apolipoprotein Eb)
- apoa4a (apolipoprotein A4 a)
- abcg2c (ATP-binding cassette, sub-family G (WHITE), member 2c)
- apoa1b (apolipoprotein A1b)
- abcg2d (ATP binding cassette subfamily G member 2 (JR blood group))

Gene list: cholesterol transporter activity (GO:0017127)
